Sorex fumeus: curated Gene Ontology annotations
Source: UniProt-GOA
Evidence codes: ISS sequence or structural similarity

mitochondrial inner membrane (cellular component, GO:0005743)
- MT-CYB (Cytochrome b): located in, ISS
